microRNA set: CYB5R3
Species: Homo sapiens
Database: miEAA, NPInter precursor

microRNAs (2):
hsa-mir-150, hsa-mir-24-1
